# inositol-1,4,5-trisphosphate 6-kinase activity

Organism: Saccharomyces cerevisiae S288C
Source: Gene Ontology annotations
Aspect: molecular function
Evidence codes: EXP inferred from experiment; IDA direct assay; IEA electronic annotation; RCA reviewed computational analysis

Catalysis of the reaction: 1D-myo-inositol 1,4,5-trisphosphate + ATP = 1D-myo-inositol 1,4,5,6-tetrakisphosphate + ADP + H+.

Genes annotated directly (1):
- ARG82 (inositol polyphosphate multikinase): enables, IDA PMID:10574768; EXP PMID:10683435; IDA PMID:10720331; EXP PMID:7945194; 4 more

Identifier: GO:0000823
Parent terms: is a inositol trisphosphate kinase activity
